Alanine iModulon
Escherichia coli K-12 MG1655, iModulonDB, dataset modulome

Function: Alanine transport and catabolism
Category: Amino Acid Metabolism
Method: independent component analysis of an RNA expression compendium
Expression variance explained: 0.50%

Member genes:
- dadA (b1189): D-amino acid dehydrogenase [Amino acid transport and metabolism]
- dadX (b1190): alanine racemase 2 [Amino acid transport and metabolism]
- alaE (b2670): L-alanine exporter [Intracellular trafficking, secretion, and vesicular transport]
- ymgF (b4520): inner membrane protein that interacts with cell division proteins
